Organism: Homo sapiens
Source: Harmonizome dataset HPO Gene-Disease Associations
Set type: phenotype
Association: gene-phenotype associations by mapping disease genes to disease phenotypes
Measurement: association by data aggregation

Genes (61):
ADAMTSL4, AKT1, ALDH1A3, ATOH7, B3GALNT2, B3GNT1, BCOR, BEST1, CAPN5, CBS, CHD7, CHST14, COL11A1, COL18A1, COL1A1, COL2A1, COL4A1, COL5A1, COL5A2, COL9A2, CRPPA, FBN1, FKRP, FKTN, FLII,
FZD4, GNAQ, IGFBP7, IKBKG, IMPG1, KIF11, LARGE1, LRP2, LRP5, MBTPS2, NDP, NHS, P3H2, PAX2, PAX6, PLOD1, POMGNT1, POMGNT2, POMK, POMT1, POMT2, PRDM5, PRPH2, PTEN, PTPN22,
RAI1, RS1, RXYLT1, SAT1, SEMA3E, TINF2, TSPAN12, VCAN, VHL, YAP1, ZNF469

Gene list: retinal detachment
OMIM mapping confirmed by DO. [SN]. (Human Disease Ontology, DOID_5327)
Link: http://compbio.charite.de/hpoweb/showterm?id=HP:0000541
